Organism: Macaca mulatta
Source: Gene Ontology annotations
Aspect: cellular component
Evidence codes: IBA biological aspect of ancestor; IEA electronic annotation

Genes annotated directly (1):
- H9H2V9: part of, IBA; IEA

Genes annotated directly: part of, IBA (5):
F7HL06, A0A5F8AD54, A0A5F8ADS5, A0A5F7ZNN1, H9H4Y2

Further genes annotated to more specific terms (2):
JCHAIN, PIGR

GO term: immunoglobulin complex, circulating
An immunoglobulin complex that is secreted into extracellular space and found in mucosal areas or other tissues or circulating in the blood or lymph. In its canonical form, a circulating immunoglobulin complex is composed of two identical heavy chains and two identical light chains, held together by disulfide bonds. Some forms of are polymers of the basic structure and contain additional components such as J-chain and the secretory component.
Identifier: GO:0042571
Synonyms: antibody
Parent terms: is a immunoglobulin complex; is a extracellular protein-containing complex
Child terms with annotated genes: IgA immunoglobulin complex, circulating (3); IgM immunoglobulin complex, circulating (2)
